Organism: Homo sapiens
Source: Orphanet rare diseases and associated genes

Associated genes (1):
- NF1 (neurofibromin 1): role in the phenotype, PMID:22241097

Disease: 17q11.2 microduplication syndrome
17q11.2 microduplication syndrome is characterized by dysmorphic features and intellectual deficit.
Identifier: ORPHA:139474
Parent terms: is a Partial duplication of the long arm of chromosome 17 syndrome; is a Multiple congenital anomalies/dysmorphic syndrome-intellectual disability; is a Genetic multiple congenital anomalies/dysmorphic syndrome-intellectual disability
